# integrin alpha10-beta1 complex (GO:0034680)

Organism: Homo sapiens
Source: miEAA, GO Annotations indirect mature

microRNAs (58):
hsa-let-7c-5p, hsa-miR-106a-5p, hsa-miR-106b-5p, hsa-miR-1226-3p, hsa-miR-124-3p, hsa-miR-130b-3p, hsa-miR-134-5p, hsa-miR-140-3p, hsa-miR-143-3p, hsa-miR-17-5p, hsa-miR-183-3p, hsa-miR-183-5p, hsa-miR-186-5p, hsa-miR-1910-5p, hsa-miR-192-5p, hsa-miR-20a-5p, hsa-miR-20b-5p, hsa-miR-2114-5p, hsa-miR-215-5p, hsa-miR-218-5p, hsa-miR-221-5p, hsa-miR-223-3p, hsa-miR-25-3p, hsa-miR-29a-3p, hsa-miR-29b-3p,
hsa-miR-29c-3p, hsa-miR-335-5p, hsa-miR-3529-3p, hsa-miR-3609, hsa-miR-3622b-5p, hsa-miR-375-3p, hsa-miR-3910, hsa-miR-4292, hsa-miR-4308, hsa-miR-4452, hsa-miR-4493, hsa-miR-4521, hsa-miR-455-3p, hsa-miR-4697-3p, hsa-miR-4720-5p, hsa-miR-4733-3p, hsa-miR-4796-3p, hsa-miR-4799-3p, hsa-miR-519d-3p, hsa-miR-526b-3p, hsa-miR-548ah-5p, hsa-miR-548at-5p, hsa-miR-548az-5p, hsa-miR-548n, hsa-miR-548t-5p,
hsa-miR-5588-5p, hsa-miR-605-3p, hsa-miR-6126, hsa-miR-6791-5p, hsa-miR-769-5p, hsa-miR-8073, hsa-miR-9-3p, hsa-miR-93-5p
